Therapeutic Target Database, successful target

Drugs by highest clinical status
Approved: Telbivudine (inhibitor)
Phase 2: ATI-2173
Phase 1: NCO-48
Discontinued in Phase 2: Valtorcitabine (inhibitor)

Function: Multifunctional enzyme that converts the viral RNA genome into dsDNA in viral cytoplasmic capsids. This enzyme displays a DNA polymerase activity that can copy either DNA or RNA templates, and a ribonuclease H (RNase H) activity that cleaves the RNA strand of RNA-DNA heteroduplexes in a partially processive 3'- to 5'-endonucleasic mode. Neo-synthesized pregenomic RNA (pgRNA) are encapsidated together with the P protein, and reverse-transcribed inside the nucleocapsid. Initiation of reverse-transcription occurs first by binding the epsilon loop on the pgRNA genome, and is initiated by protein priming, thereby the 5'-end of (-)DNA is covalently linked to P protein. Partial (+)DNA is synthesized from the (-)DNA template and generates the relaxed circular DNA (RC-DNA) genome. After budding and infection, the RC-DNA migrates in the nucleus, and is converted into a plasmid-like covalently closed circular DNA (cccDNA). The activity of P protein does not seem to be necessary for cccDNA generation, and is presumably released from (+)DNA by host nuclear DNA repair machinery.
Class: DNA-directed DNA polymerase
Synonyms: Protein P
Gene: HBV P
Target: Hepatitis B virus Polymerase (HBV P)
